Organism: Drosophila melanogaster
Source: FlyEnrichr library GO Biological Process GeneRIF Predicted zscore
Set type: genes predicted for the term from their co-expression with genes already linked to it

Genes (67):
- Acsl (Acyl-CoA synthetase long-chain)
- AdamTS-A (ADAM metallopeptidase with thrombospondin type 1 motif A)
- Als2 (Amyotrophic lateral sclerosis 2)
- anchor (anchor)
- Apoltp (Apolipoprotein lipid transfer particle)
- Ask1 (Apoptotic signal-regulating kinase 1)
- Atg2 (Autophagy-related 2)
- bchs (blue cheese)
- BicD (Bicaudal D)
- Bruce (BIR repeat containing ubiquitin-conjugating enzyme)
- CG3632 (uncharacterized protein)
- CG42637 (uncharacterized protein)
- Chd1 (Chromodomain-helicase-DNA-binding protein 1)
- chico (chico)
- ck (crinkled)
- cnc (cap-n-collar)
- Dhc64C (Dynein heavy chain 64C)
- dia (diaphanous)
- DIP2 (DISCO Interacting Protein 2)
- Dys (Dystrophin)
- EcR (Ecdysone receptor)
- enok (enoki mushroom)
- foxo (forkhead box, sub-group O)
- fwd (four wheel drive)
- gig (gigas)
- Gyc76C (Guanylyl cyclase at 76C)
- gzl (godzilla E3 ubiquitin protein ligase)
- Hcs (Holocarboxylase synthetase)
- Indy (I'm not dead yet)
- jvl (javelin-like)
- Kap3 (Kinesin associated protein 3)
- Lpin (Lipin)
- Lrrk (Leucine-rich repeat kinase)
- mbc (myoblast city)
- Mctp (Multiple C2 domain and transmembrane region protein)
- Mondo (mondo)
- Nf1 (Neurofibromin 1)
- par-1 (par-1)
- Pcf11 (Pcf11 cleavage and polyadenylation factor subunit)
- Pkn (Protein kinase N)
- Pld (Phospholipase D)
- PlexA (Plexin A)
- Plp (Pericentrin-like protein)
- poe (purity of essence)
- raptor (raptor)
- Rbcn-3A (Rabconnectin-3A)
- rhea (rhea)
- RhoGEF2 (Rho guanine nucleotide exchange factor 2)
- rictor (rapamycin-insensitive companion of Tor)
- Rme-8 (Receptor mediated endocytosis 8)
- rno (rhinoceros)
- scrib (scribble)
- Sec16 (Secretory 16)
- Sik3 (Salt-inducible kinase 3)
- skd (skuld)
- Slik (Sterile20-like kinase)
- Stat92E (Signal-transducer and activator of transcription protein at 92E)
- Su(dx) (Suppressor of deltex)
- subdued (subdued)
- Tango1 (Transport and Golgi organization 1)
- Tnks (tankyrase)
- mTor (mechanistic Target of rapamycin)
- tud (tudor)
- Wdr62 (WD repeat domain 62)
- wnd (wallenda)
- Wnk (Wnk kinase)
- wrd (well-rounded)

Gene list: triglyceride homeostasis (GO:0070328)
